Gene set: PMC9616830-42003 2022 4093 MOESM3 ESM.csv--Cao2020 STC2 TLX1 Positive Cells TLX1
Species: Homo sapiens
Database: Enrichr library Rummagene transcription factors
Study: PMC9616830
Set type: gene sets mined from supplementary tables of open-access papers
Resource: https://rummagene.com/

Genes (16):
- BGN (biglycan)
- COL1A1 (collagen type I alpha 1 chain)
- COL1A2 (collagen type I alpha 2 chain)
- COL3A1 (collagen type III alpha 1 chain)
- COL4A1 (collagen type IV alpha 1 chain)
- COL4A2 (collagen type IV alpha 2 chain)
- HBA1 (hemoglobin subunit alpha 1)
- HBA2 (hemoglobin subunit alpha 2)
- HBB (hemoglobin subunit beta)
- HBD (hemoglobin subunit delta)
- HBE1 (hemoglobin subunit epsilon 1)
- IGF2 (insulin like growth factor 2)
- IGFBP7 (insulin like growth factor binding protein 7)
- MARCKS (myristoylated alanine rich protein kinase C substrate)
- SPARC (secreted protein acidic and cysteine rich)
- VIM (vimentin)
